Disease: autosomal dominant nonsyndromic deafness 69
Species: Rattus norvegicus
Database: Rat Genome Database disease ontology annotations
Description: An autosomal dominant nonsyndromic deafness that has material basis in mutation in the KITLG gene on chromosome 12q21.
Identifier: DOID:0110590
Synonyms: autosomal dominant deafness 69; AUTOSOMAL DOMINANT NONSYNDROMIC HEARING LOSS 69; DCUA; Deafness, autosomal dominant 69, unilateral or asymmetric; DEAFNESS, CONGENITAL, UNILATERAL OR ASYMMETRIC; DFNA69
Parent terms: is a autosomal dominant nonsyndromic deafness
Evidence codes: ISO sequence orthology

Genes annotated directly (1):
- Kitlg (KIT ligand): ISO from OMIM; ISO from ClinVar PMID:16199547
